negative regulation of receptor recycling
Bos taurus, Gene Ontology annotations

Any process that stops, prevents, or reduces the rate of receptor recycling.

Identifier: GO:0001920
Synonyms: down regulation of receptor recycling; down-regulation of receptor recycling; downregulation of receptor recycling
Parent terms: is a regulation of receptor recycling; is a negative regulation of macromolecule metabolic process; is a negative regulation of signaling
Regulates: negatively regulates receptor recycling
Aspect: biological process
Evidence codes: IBA biological aspect of ancestor; IEA electronic annotation

Genes annotated directly (2):
- LDLR (low density lipoprotein receptor): involved in, IEA
- TRAT1 (T cell receptor associated transmembrane adaptor 1): involved in, IBA
